Organism: Homo sapiens
Source: Harmonizome dataset GO Biological Process Annotations 2025
Set type: biological process
Association: gene-biological process associations from curated gene annotations
Measurement: association by literature curation

Genes (21):
PLA1A MBOAT1 OSBPL8 LPCAT4 ABHD16A PTDSS1 ABHD12B PLA2G2F PLA2G15 SERINC5 PLSCR1 MBOAT2 PLA2G10 PLA2G3 OSBPL5 SERINC1 LPCAT3 ABHD12 ABHD16B PTDSS2 OSBPL10

Gene set: phosphatidylserine metabolic process
The chemical reactions and pathways involving phosphatidylserines, any of a class of glycerophospholipids in which the phosphatidyl group is esterified to the hydroxyl group of L-serine. They are important constituents of cell membranes. (Gene Ontology, GO_0006658)
Link: http://amigo.geneontology.org/amigo/term/GO:0006658
